Norovirus Hu/GII.6/CHDC4073/1984/USA capsid protein VP1 (gene: VP1)
Homo sapiens, Enrichr library Virus-Host PPI P-HIPSTer 2020

Set type: human proteins that interact, or are predicted to interact, with a virus or viral protein
Resource: http://phipster.org/

Genes (31):
FN1, YWHAZ, TRGV3, TERF1, NPM1, YWHAG, AP2A1, TERF2, BAG3, TRIB3, CSNK2A1, GSK3B, YWHAQ, MXRA8, SFN, SRC, STAT1, GRB2, YWHAH, YWHAE, VPREB3, CD101, ATM, ITGA4, SUMO2,
TRIM28, CD7, APP, CD8B, YWHAB, EP300
